Pathway: Drug ADME
Species: Rattus norvegicus
Database: Reactome, Enrichment Map gene sets
Identifier: 10184449
Note: members projected from human orthologs

Genes (103):
Cyp3a23-3a1, Ggt5, Slc29a3, Xdh, Tpmt, Cyp3a2, Ugt2b17, Hprt1, Vav1, Bsg, Slc16a1, Ugt2b1, Nt5c2, Slc22a1, Acsm2, Hsd11b1, Cyp2e1, Abcg2, Gstp1, Sult1a1, Slco2b1, Nat2, Itpa, Abcb1, Impdh1,
Ces1d, Sult1e1, Alb, Gstt1, Ada, Ugt2a1, Nme2, Gsta6, Acsm5, Acy1, Acsm4, Ugt2b34l1, Abcc4, Cyp2d4, Slc28a2, Ces2b, Ugt1a6, Adk, Impdh2, Slc29a1, Gsta2, Ugt1a3, Nat3, Nudt15, Abcc5,
Gsta3, Abcc3, Abcc1, Slco1b2, Guk1, Ugt1a7, Glyat, Slco1a4, Ugt3a1, Ugt1a8, Hsd11b2, Ugt1a5, Cndp2, Ggt1, Ugt2b7, Vav3, Ggt7, Vav2, Pon1, Cyp3a18, Ugt2b15, Gstm2, Ggt6, Gmps, Cyp3a62,
Ugt2b37, Abcc2, Rac1, Pon3, Cyp2c66, Cyp3a9, Pnp, Bche, Adh1c, Slc28a3, Ugt2b, Gsta5, Slc29a2, Slc22a2, Glyatl3, Slc22a7, Serpina6, Gsta1, Ugt1a1, Nat1, Akr1c1, Sult2a6, Sult2a2, Sult2a1, Slc22a3,
Ugt1a2, Nme1, Akr1c2
